# PMC4362638 F4

Organism: Homo sapiens
Source: Enrichr library PFOCR Pathways 2023
Set type: genes read from a pathway figure of a published paper
Resource: https://pfocr.wikipathways.org/

Genes (11):
A2M ATF2 CDC42 CDH1 CGN ELK1 MAGI2 MTMR2 MYO7A OCLN SYMPK

Study: PMC4362638
